Organism: Escherichia coli K-12 MG1655
Source: iModulonDB, dataset precise815
Method: independent component analysis of an RNA expression compendium
Expression variance explained: 0.34%

Member genes:
- lsrK (b1511): autoinducer-2 kinase [Carbohydrate transport and metabolism]
- lsrR (b1512): DNA-binding transcriptional repressor LsrR [Transcription]
- lsrA (b1513): Autoinducer-2 ABC transporter ATP binding subunit [Carbohydrate transport and metabolism]
- lsrC (b1514): Autoinducer-2 ABC transporter membrane subunit LsrC [Intracellular trafficking, secretion, and vesicular transport]
- lsrD (b1515): Autoinducer-2 ABC transporter membrane subunit LsrD [Intracellular trafficking, secretion, and vesicular transport]
- lsrB (b1516): Autoinducer-2 ABC transporter periplasmic binding protein [Carbohydrate transport and metabolism]
- lsrF (b1517): 3-hydroxy-2,4-pentadione 5-phosphate thiolase [Coenzyme transport and metabolism]
- lsrG (b1518): (4S)-4-hydroxy-5-phosphonooxypentane-2,3-dione isomerase [Function unknown]

iModulon: LsrR iModulon
Regulator: RpoS and Crp and LsrR
Category: Quorum Sensing
Overlap with the known regulon: precision 75%, recall 86%
